GO term: 5'-(N(7)-methyl 5'-triphosphoguanosine)-[mRNA] diphosphatase activity
Species: Bos taurus
Database: Gene Ontology annotations
Description: Catalysis of the reaction: a 5'-end (N2,N2,N7-trimethyl 5'-triphosphoguanosine)-ribonucleoside in mRNA + H2O = a 5'-end diphospho-ribonucleoside in mRNA + 2 H+ + N7-methyl-GMP. Can also use (N7-methyl 5'-triphosphoguanosine)-ribonucleoside in mRNA as a substrate.
Identifier: GO:0140932
Synonyms: m(7)GpppN m(7)GMP phosphohydrolase activity; m(7)GpppX diphosphatase activity; m(7)GpppX pyrophosphatase activity
Parent terms: is a pyrophosphatase activity
Aspect: molecular function
Evidence codes: IEA electronic annotation; ISS sequence or structural similarity

Genes annotated directly (2):
- DCPS (decapping enzyme, scavenger): enables, IEA; ISS
- NUDT3 (nudix hydrolase 3): enables, IEA; ISS
